Pathway: TNFR2 non-canonical NF-kB pathway
Species: Rattus norvegicus
Database: Reactome, Enrichment Map gene sets
Identifier: 10185051
Note: members projected from human orthologs

Genes (85):
Adrm1, Birc2, Birc3, Btrc, Cd40, Cd40lg, Chuk, Cul1, Eda, Eda2r, Edar, Edaradd, Fbxw11, Lta, Ltb, Ltbr, Map3k14, Nfkb2, Psma1, Psma2, Psma3, Psma4, Psma5, Psma6, Psma7,
Psmb1, Psmb2, Psmb3, Psmb4, Psmb5, Psmb6, Psmb6l1, Psmb7, Psmc1, Psmc2, Psmc3, Psmc4, Psmc5, Psmc6, Psmd1, Psmd11, Psmd12, Psmd13, Psmd14, Psmd2, Psmd3, Psmd6, Psmd7, Psmd8, Relb,
Rps27a, Skp1, Tnf, Tnfrsf11a, Tnfrsf11b, Tnfrsf12a, Tnfrsf13b, Tnfrsf13c, Tnfrsf14, Tnfrsf17, Tnfrsf18, Tnfrsf1a, Tnfrsf1b, Tnfrsf25, Tnfrsf4, Tnfrsf8, Tnfrsf9, Tnfsf11, Tnfsf12, Tnfsf13, Tnfsf13b, Tnfsf14, Tnfsf15, Tnfsf18, Tnfsf4,
Tnfsf8, Tnfsf9, Traf2, Traf3, Uba3, Ubb, Ubbl1, Ubc, Ube2m, Xiap
